Gene list: acute thyroiditis
Species: Homo sapiens
Database: Harmonizome dataset DISEASES Text-mining Gene-Disease Association Evidence Scores
Set type: disease
Association: gene-disease associations from automated text-mining of biomedical literature
Measurement: association by text-mining

Genes (7):
LALBA, PIP, CALCA, POMC, CHGA, ENO2, TG
